a2m
Homo sapiens, Harmonizome dataset GeneRIF Biological Term Annotations

alpha-2-macroglobulin. Alpha-2-macroglobulin is a protease inhibitor and cytokine transporter. It inhibits many proteases, including trypsin, thrombin and collagenase. A2M is implicated in Alzheimer disease (AD) due to its ability to mediate the clearance and degradation of A-beta, the major component of beta-amyloid deposits. [provided by RefSeq, Jul 2008] (NCBI Entrez Gene Database, 2)

Set type: biological term
Association: gene-biological term associations from literature-supported statements describing functions of genes
Measurement: association by literature curation

Genes (7):
ACE, LRRTM3, A2M, UCHL1, LRP1, SFTPD, SLC6A4
